# abnormality of the corticospinal tract

Organism: Homo sapiens
Source: Harmonizome dataset HPO Gene-Disease Associations
Set type: phenotype
Association: gene-phenotype associations by mapping disease genes to disease phenotypes
Measurement: association by data aggregation

Abnormality of the corticospinal tract, which is the chief element of the pyramidal system (the principle motor tract) and is the only direct connection between the cerebrum and the spinal cord. (Human Phenotype Ontology, HP_0002492)

Genes (10):
- PLP1 (proteolipid protein 1)
- ATL1 (atlastin GTPase 1)
- ALS2 (alsin Rho guanine nucleotide exchange factor ALS2)
- SPG7 (SPG7 matrix AAA peptidase subunit, paraplegin)
- SPG11 (SPG11 vesicle trafficking associated, spatacsin)
- NIPA1 (NIPA magnesium transporter 1)
- WASHC5 (WASH complex subunit 5)
- SOD1 (superoxide dismutase 1)
- L1CAM (L1 cell adhesion molecule)
- SPAST (spastin)

Link: http://compbio.charite.de/hpoweb/showterm?id=HP:0002492
